C1S (Homo sapiens): relations recorded in MSigDB transcription factor motif sets

C1S has its expression controlled by CEBPB; FOXO4; HNF4A; LEF1.